Organism: Homo sapiens
Source: DisGeNET, all sources
Class: Neoplastic Process

Score below 0.1, mostly text-mined (11):
SDHB, HSP90AA1, ATRX, IL4R, MAOB, MAX, PDK1, TP53, SCG2, MIR183, MIR483

Disease: Pheochromocytoma, malignant
UMLS: C0334419
